# nephritis

Organism: Xenopus tropicalis
Source: Alliance of Genome Resources disease annotations
Evidence codes: IEA electronic annotation

A kidney disease that is characterized by an inflammation of the kidneys.

Associated genes (33):
- ace (angiotensin I converting enzyme): implicated via orthology, IEA based on ACE (Hsa)
- agt (angiotensinogen): marker via orthology, IEA based on Agt (Rno)
- agtr1 (angiotensin II receptor type 1): implicated via orthology, IEA based on Agtr1a (Rno)
- casp10 (caspase 10): marker via orthology, IEA based on Casp8 (Rno)
- casp8 (caspase 8): marker via orthology, IEA based on Casp8 (Rno)
- ccl4 (C-C motif chemokine ligand 4): marker via orthology, IEA based on Ccl3 (Rno)
- ccnd2 (cyclin D2): marker via orthology, IEA based on Ccnd2 (Rno)
- cfl1 (cofilin 1 (non-muscle)): marker via orthology, IEA based on Cfl1 (Rno)
- col1a1 (collagen, type I, alpha 1): marker via orthology, IEA based on Col1a1 (Rno)
- cxcr2 (C-X-C motif chemokine receptor 2): implicated via orthology, IEA based on Cxcr2 (Rno)
- edn1 (endothelin 1): marker via orthology, IEA based on Edn1 (Rno)
- foxc2 (forkhead box C2): implicated via orthology, IEA based on FOXC2 (Hsa)
- ifng (interferon gamma): marker via orthology, IEA based on IFNG (Hsa)
- itga4 (integrin subunit alpha 4): implicated via orthology, IEA based on Itga4 (Rno)
- itgal (integrin subunit alpha L): implicated via orthology, IEA based on Itgal (Rno)
- itgb2 (integrin subunit beta 2): implicated via orthology, IEA based on Itgb2 (Rno)
- LOC100494743 (intercellular adhesion molecule 5): implicated via orthology, IEA based on Icam1 (Rno)
- LOC100494903 (intercellular adhesion molecule 5): implicated via orthology, IEA based on Icam1 (Rno)
- LOC105946710 (C-C motif chemokine 4 homolog): marker via orthology, IEA based on Ccl3 (Rno)
- LOC108644500 (intercellular adhesion molecule 3): implicated via orthology, IEA based on Icam1 (Rno)
- mmp2 (matrix metallopeptidase 2): implicated via orthology, IEA based on Mmp2 (Rno)
- nos3 (nitric oxide synthase 3): implicated via orthology, IEA based on NOS3 (Hsa)
- parp1 (poly(ADP-ribose) polymerase 1): implicated via orthology, IEA based on PARP1 (Hsa)
- postn (periostin, osteoblast specific factor): marker via orthology, IEA based on Postn (Rno)
- ppara (peroxisome proliferator activated receptor alpha): implicated via orthology, IEA based on Ppara (Rno)
- ptk2 (protein tyrosine kinase 2): implicated via orthology, IEA based on Ptk2 (Rno)
- ptk2b (protein tyrosine kinase 2 beta): implicated via orthology, IEA based on Ptk2b (Rno)
- rag1 (recombination activating gene 1): implicated via orthology, IEA based on Rag1 (Rno)
- serpinb10 (serpin peptidase inhibitor, clade B (ovalbumin), member 10): marker via orthology, IEA based on Serpinb7 (Rno)
- sirt6 (sirtuin 6): marker via orthology, IEA based on SIRT6 (Hsa)
- smad6 (SMAD family member 6): marker via orthology, IEA based on Smad6 (Rno)
- smad7 (SMAD family member 7): marker via orthology, IEA based on Smad7 (Rno)
- snrpd1 (small nuclear ribonucleoprotein D1 polypeptide): implicated via orthology, IEA based on SNRPD1 (Hsa), Snrpd1 (Rno)

Further genes annotated to more specific terms (262):
mpo, tpo, ptgds, LOC100496716, csf1r, ptgs1, pfn1, LOC100490829, fcrla, LOC100497762, LOC100489487, ccn2, c1qa, mapk14, nfe2l2, vwf, timd4, LOC100489750, tlr9, LOC116406860, cd14, anln, spry2, dmbt1l, itga8,
mif, ppp3cb, LOC100493140, tnf, pdgfb, syk, itgb1, a2mb, casp9, hspb1, mhc2-daa, gas6, ccr6, cd80, lgals1.3, LOC100497496, ccl20a, f2, LOC101732468, fas, gadd45g, LOC108646250, slit2, mmp9.2, axl,
LOC100487769, ambp, stat4, gja5, LOC100489735, crp.1, b2m, ptpru, nos2, apoe, pdgfd, crp.2, clu, pdcd1, ep300, adm, ppp3ca, mme, LOC116412125, cd40lg, LOC100488536, fbn1, lrp2, LOC100492966, actn4,
xdh, chga, cndp1, dusp1, xcl1, ptger2, tbxas1, f5, LOC116407803, cdkn1a, tlr6, myh9, inf2, prf1.2, lrpap1, b4galt1.2, npnt, aif1l, jund, LOC101732506, LOC105946938, ccl20.2, fcgr1, XB5960289, apcs.2,
tnfrsf1a, ccl14, myoc, mthfr, itga3, prf1, XB5810166, sparc, fn1, cmas, pias1, ccl20, XB5857568, fabp1, snrpe, nr3c1, c6.2, mpv17, lipc, XB5886928, klkb1, ptafr, tgfbr2, cxcl8a, pde5a,
bcl2, ptger3, sox18, cxcl8b.2, ltc4s.2, cxcl2, dgke, was, stat6, LOC101730495, LOC100497957, LOC100494132, tnfsf13b, LOC100489659, col4a5, nr4a1, c6, acsm3, LOC100492134, mhc2-dab, add1, ngf, vegfa, itgb3, cfi,
nppa, actn3, apol3, rnls, c3, pax2, tmem63c, mtr, ctla4, LOC101735096, serpinb4, LOC100497914, fgfr1, agtr2, cxcl8a.2, fan1, mtor, il1b, actn2, plce1, ccl5, il18, rap1gap, tnfsf14, srgap1,
fcrlb, LOC108644479, smad1, LOC101731336, LOC100491214, ltc4s, MGC108147, cd40, itgad, retn.3, il10, b4galt1, cdkn1b, rbp4, mmp14, cfhr5, cfh, alox5ap, gdnf, add2, LOC100489587, nphs1, LOC116406858, egf, otub1,
svep1l, rgs2, magi2, cdk2, cd59, ccr2, apoa1, vcam1, serpine1, rapgef1, rhoc, plekha7, crb2, fos, hbegf, LOC100493300, nphs2, LOC100491547, XB5889249, myo1e, apcs.3, mmp1, LOC101731406, shh, cfhr4,
cyb5a, anxa5, lgals1.2, bmp7, bax, vegfb, trim8, tf, ltbp1, mapk8, pla2g7, LOC100491968, LOC101734099, actn1, rhoa.2, trpc6, lgals1, lgals1.4, tnfaip2, myo9a, selp, tnfrsf11b, cd2ap, nqo1, vldlr,
calcb, abca1, LOC100494645, mbl2, cfb, actr3, lpl, epx, LOC100494460, pparg, cxcl12, igf1r

Identifier: DOID:10952
Synonyms: nephritides
Parent terms: is a kidney disease; is a Inflammation
Child terms with annotated genes: lupus nephritis (47); interstitial nephritis (38); Alport syndrome (6); pyelitis (31); glomerulonephritis (244)
